# GABRB3

Organism: Homo sapiens
Source: miEAA, miRTarBase mature

microRNAs (34):
hsa-miR-548x-3p, hsa-miR-520d-5p, hsa-miR-548aq-3p, hsa-miR-6862-3p, hsa-let-7g-3p, hsa-miR-548am-3p, hsa-miR-497-3p, hsa-miR-3177-5p, hsa-miR-4703-3p, hsa-miR-424-3p, hsa-miR-548ae-3p, hsa-miR-125b-5p, hsa-miR-4284, hsa-miR-548ac, hsa-miR-548bb-3p, hsa-miR-4691-3p, hsa-miR-1273h-3p, hsa-miR-298, hsa-miR-524-5p, hsa-miR-6784-3p, hsa-miR-5582-3p, hsa-miR-26b-5p, hsa-miR-24-3p, hsa-miR-548h-3p, hsa-miR-548j-3p,
hsa-miR-548aj-3p, hsa-miR-3678-3p, hsa-miR-548d-3p, hsa-let-7a-2-3p, hsa-miR-548z, hsa-miR-6802-3p, hsa-miR-552-3p, hsa-miR-3163, hsa-miR-548ah-3p
